Phenotype: vascular restenosis
Species: Mus musculus
Database: Mouse Genome Informatics, Mammalian Phenotype annotations of single-gene genotypes
Description: recurrence of a narrowing or constriction of a blood vessel following surgical or mechanical removal or reduction of a previous narrowing
Identifier: MP:0005413
Parent terms: is a vascular stenosis

Genes whose perturbation gives this phenotype (2):
- Adipoq (adiponectin, C1Q and collagen domain containing): Adipoq<tm1Ish>/Adipoq<tm1Ish> PMID:12138120
- Ptgir (prostaglandin I receptor (IP)): Ptgir<tm1Sna>/Ptgir<tm1Sna> PMID:11964481
